protein phosphatase 1 binding
Bos taurus, Gene Ontology annotations

Binding to a protein phosphatase 1.

Identifier: GO:0008157
Parent terms: is a protein phosphatase binding
Aspect: molecular function
Evidence codes: IBA biological aspect of ancestor; IEA electronic annotation; ISS sequence or structural similarity

Genes annotated directly (1):
- PHACTR4 (phosphatase and actin regulator 4): enables, ISS

Genes annotated directly: enables, IEA (8):
KCNQ1 DYNLT4 FER PPP1R15A SHOC2 PPP1R15B TPRN ADISSP

Genes annotated directly: enables, IBA (5):
- PPP1R3F (protein phosphatase 1 regulatory subunit 3F)
- PPP1R3C (protein phosphatase 1 regulatory subunit 3C)
- PPP1R10 (protein phosphatase 1 regulatory subunit 10)
- PPP1R3A (protein phosphatase 1 regulatory subunit 3A)
- PPP1R3B (protein phosphatase 1 regulatory subunit 3B)
